microRNA set: protein farnesyltransferase activity (GO:0004660)
Species: Homo sapiens
Database: miEAA, GO Annotations indirect mature

microRNAs (4):
- hsa-miR-24-3p
- hsa-miR-16-5p
- hsa-miR-346
- hsa-miR-183-5p
